Organism: Drosophila melanogaster
Source: Gene Ontology annotations
Aspect: biological process
Evidence codes: IBA biological aspect of ancestor; IEA electronic annotation; ISS sequence or structural similarity

Genes annotated directly (3):
- Agxt (Alanine-glyoxylate aminotransferase): involved in, IBA; IEA
- CG11241 (uncharacterized protein): involved in, IBA
- CG31673 (uncharacterized protein): involved in, ISS

GO term: glyoxylate catabolic process
The chemical reactions and pathways resulting in the breakdown of glyoxylate, the anion of glyoxylic acid, HOC-COOH.
Identifier: GO:0009436
Synonyms: glyoxylate breakdown; glyoxylate catabolism; glyoxylate degradation
Parent terms: is a aldehyde catabolic process; is a glyoxylate metabolic process; is a monocarboxylic acid catabolic process
